Organism: Homo sapiens
Source: GenCC gene-disease validity submissions

Genes (1):
- ENPP1 (ectonucleotide pyrophosphatase/phosphodiesterase 1): strong (autosomal recessive, Labcorp Genetics (formerly Invitae)) PMID:20137772 PMID:20137773

Disease: hypophosphatemic rickets, autosomal recessive, 2
Identifier: MONDO:0013219
